Phenotype: chemical compound accumulation: increased (fatty acid ethyl ester)
Species: Saccharomyces cerevisiae S288C
Database: Saccharomyces Genome Database phenotype annotations
Parent terms: is a chemical compound accumulation: increased

Genes whose perturbation gives this phenotype (1):
- ACC1 (acetyl-CoA carboxylase ACC1): overexpression, classical genetics, 20% increase in the content of fatty acid ethyl esters PMID:24803522; overexpression, classical genetics, 2-fold increase in the content of fatty acid ethyl esters PMID:24803522; overexpression, classical genetics, 3-fold increase in the content of fatty acid ethyl esters PMID:24803522
